# negative regulation of oligodendrocyte differentiation (GO:0048715)

Organism: Homo sapiens
Source: miEAA, GO Annotations indirect mature

microRNAs (103):
hsa-let-7b-5p, hsa-let-7c-5p, hsa-let-7e-5p, hsa-miR-101-3p, hsa-miR-107, hsa-miR-10b-5p, hsa-miR-1277-3p, hsa-miR-129-5p, hsa-miR-139-5p, hsa-miR-142-5p, hsa-miR-144-3p, hsa-miR-146a-5p, hsa-miR-181a-5p, hsa-miR-18a-5p, hsa-miR-193a-3p, hsa-miR-193b-3p, hsa-miR-199b-5p, hsa-miR-19a-3p, hsa-miR-19b-3p, hsa-miR-200b-3p, hsa-miR-200c-3p, hsa-miR-204-5p, hsa-miR-20a-3p, hsa-miR-211-5p, hsa-miR-222-3p,
hsa-miR-23a-3p, hsa-miR-23b-3p, hsa-miR-24-3p, hsa-miR-26b-5p, hsa-miR-27a-3p, hsa-miR-27b-3p, hsa-miR-296-3p, hsa-miR-296-5p, hsa-miR-302f, hsa-miR-30a-3p, hsa-miR-30a-5p, hsa-miR-30b-5p, hsa-miR-30c-5p, hsa-miR-30d-5p, hsa-miR-30e-5p, hsa-miR-3136-5p, hsa-miR-320a-3p, hsa-miR-326, hsa-miR-329-3p, hsa-miR-335-3p, hsa-miR-335-5p, hsa-miR-33a-5p, hsa-miR-33b-5p, hsa-miR-342-3p, hsa-miR-34a-5p,
hsa-miR-34b-3p, hsa-miR-34c-5p, hsa-miR-3617-5p, hsa-miR-362-3p, hsa-miR-363-3p, hsa-miR-3667-3p, hsa-miR-370-3p, hsa-miR-374a-5p, hsa-miR-381-5p, hsa-miR-410-3p, hsa-miR-4439, hsa-miR-449a, hsa-miR-4707-3p, hsa-miR-4711-5p, hsa-miR-4747-5p, hsa-miR-4755-5p, hsa-miR-4793-5p, hsa-miR-484, hsa-miR-5006-3p, hsa-miR-5088-3p, hsa-miR-514a-5p, hsa-miR-515-5p, hsa-miR-5196-3p, hsa-miR-5196-5p, hsa-miR-519d-5p,
hsa-miR-519e-5p, hsa-miR-524-5p, hsa-miR-548at-5p, hsa-miR-5590-3p, hsa-miR-561-3p, hsa-miR-5695, hsa-miR-5702, hsa-miR-577, hsa-miR-589-3p, hsa-miR-623, hsa-miR-627-3p, hsa-miR-627-5p, hsa-miR-641, hsa-miR-6734-3p, hsa-miR-6752-3p, hsa-miR-6761-3p, hsa-miR-7-5p, hsa-miR-7108-3p, hsa-miR-7112-3p, hsa-miR-765, hsa-miR-8081, hsa-miR-8485, hsa-miR-9-3p, hsa-miR-9-5p, hsa-miR-92a-3p,
hsa-miR-935, hsa-miR-937-5p, hsa-miR-943
